PMC6103408 F9
Homo sapiens, Enrichr library PFOCR Pathways 2023

Study: PMC6103408
Set type: genes read from a pathway figure of a published paper
Resource: https://pfocr.wikipathways.org/

Genes (14):
ATF6, CEBPB, EIF2AK4, IFNG, IRF1, IRGM, IRGM2, JAK1, JAK2, MAPK1, MAPK14, MAPK3, SQSTM1, TFEB
